tetrakis(N-methyl-4-pyridiniumyl)porphine manganese(III) complex
Homo sapiens, Harmonizome dataset CTD Gene-Chemical Interactions

Link: http://ctdbase.org/detail.go?type=chem&acc=C050950
Set type: chemical
Association: gene-chemical associations by manual literature curation
Measurement: association by literature curation

Genes (17):
S100A4, AQP1, CDH1, DDIT3, BAX, CASP3, ADGRE1, NOS3, HSPB1, BDNF, BCL2, SOD2, CYBB, TP53, PARP1, MAPK3, MAPK1
